Curated Gene Ontology annotations of one organism
Evidence codes: EXP inferred from experiment

geranylfarnesyl diphosphate synthase activity (molecular function, GO:0044687)
- AcldOS (Ophiobolin F synthase): enables, EXP PMID:32725018

geranylgeranyl diphosphate synthase activity (molecular function, GO:0004311)
- AcldOS: enables, EXP PMID:32725018

Organism: Aspergillus calidoustus
